# pentose phosphate pathway

Organism: Saccharomyces cerevisiae
Source: YeastCyc, ConsensusPathDB

Genes (12):
SOL2, ZWF1, NQM1, SOL1, RPE1, GND1, TAL1, TKL1, SOL3, SOL4, RKI1, TKL2
